Set: TG(24:1(15Z)/20:4(8Z,11Z,14Z,17Z)/20:3n6)
Species: Homo sapiens
Database: Harmonizome dataset HMDB Metabolites of Enzymes
Link: http://www.hmdb.ca/metabolites/HMDB52321
Set type: metabolite
Association: protein-metabolite associations by manual literature curation
Measurement: association by literature curation

Genes (34):
APOA1, APOA4, APOA5, APOB, APOC3, APOE, CD36, CEL, CES1, CETP, CPT1A, CPT1B, CPT2, DGAT1, DGAT2, LIPA, LIPC, LIPE, LIPF, LIPG, LPL, MGLL, MOGAT1, MOGAT2, MOGAT3,
MTTP, P4HB, PLB1, PNLIP, PNLIPRP1, PNLIPRP2, PNPLA3, PNPLA4, SLC27A1
